Organism: Xenopus laevis
Source: Xenbase phenotype annotations

Genes whose perturbation gives this phenotype (96):
- abl2.L (ABL proto-oncogene 2, non-receptor tyrosine kinase L homeolog): mRNA injection PMID:22305799; morpholino injection PMID:22305799
- abl2.S (ABL proto-oncogene 2, non-receptor tyrosine kinase S homeolog): mRNA injection PMID:22305799; morpholino injection PMID:22305799
- aldh1a2.L (aldehyde dehydrogenase 1 family member A2 L homeolog): morpholino injection|mRNA injection PMID:35372345
- aldh1a2.S (aldehyde dehydrogenase 1 family member A2 S homeolog): morpholino injection|mRNA injection PMID:35372345
- aldh1a3.L (aldehyde dehydrogenase 1 family member A3 L homeolog): morpholino injection|mRNA injection PMID:35372345
- aldh1a3.S (aldehyde dehydrogenase 1 family member A3 S homeolog): morpholino injection|mRNA injection PMID:35372345
- atp4a.L (ATPase H+/K+ transporting subunit alpha L homeolog): morpholino injection PMID:22832275
- atp4a.S (ATPase H+/K+ transporting subunit alpha S homeolog): morpholino injection PMID:22832275
- bmp2.L (bone morphogenetic protein 2 L homeolog): morpholino injection PMID:22863744
- bmp2.S (bone morphogenetic protein 2 S homeolog): morpholino injection PMID:22863744
- bmp4.L (bone morphogenetic protein 4 L homeolog): mRNA injection PMID:33149137
- bmp4.S (bone morphogenetic protein 4 S homeolog): mRNA injection PMID:33149137
- ccdc88c.L (coiled-coil domain containing 88C L homeolog): mRNA injection PMID:16026968; morpholino injection PMID:16026968
- ccdc88c.S (coiled-coil domain containing 88C S homeolog): mRNA injection PMID:16026968; morpholino injection PMID:16026968
- cd38.L (CD38 molecule L homeolog): morpholino injection PMID:22223651
- cdh3.L (cadherin 3 L homeolog): mRNA injection PMID:22328523
- cdh3.S (cadherin 3 S homeolog): mRNA injection PMID:22328523
- cnrip1.L (cannabinoid receptor interacting protein 1 L homeolog): morpholino injection PMID:25652037
- ctdspl.L (CTD small phosphatase like L homeolog): morpholino injection PMID:26013826
- ctdspl.S (CTD small phosphatase like S homeolog): morpholino injection PMID:26013826
- cyp26a1.L (cytochrome P450 family 26 subfamily A member 1 L homeolog): mRNA injection PMID:35372345; morpholino injection|mRNA injection PMID:35372345
- dkk1.L (dickkopf WNT signaling pathway inhibitor 1 L homeolog): mRNA injection PMID:38968117
- dkk1.S (dickkopf WNT signaling pathway inhibitor 1 S homeolog): mRNA injection PMID:38968117
- dse.L (dermatan sulfate epimerase L homeolog): morpholino injection PMID:27101845
- dse.S (dermatan sulfate epimerase S homeolog): morpholino injection PMID:27101845
- dstn.L (destrin, actin depolymerizing factor L homeolog): morpholino injection PMID:38825188
- dstn.S (destrin, actin depolymerizing factor S homeolog): morpholino injection PMID:38825188
- eps15l1.L (epidermal growth factor receptor pathway substrate 15-like 1 L homeolog): mRNA injection PMID:22724065
- eps15l1.S (epidermal growth factor receptor pathway substrate 15-like 1 S homeolog): mRNA injection PMID:22724065
- ets1.L (v-ets avian erythroblastosis virus E26 oncogene homolog 1 L homeolog): mRNA injection PMID:26198637; morpholino injection PMID:26198637
- ets1.S (v-ets avian erythroblastosis virus E26 oncogene homolog 1 S homeolog): mRNA injection PMID:26198637; morpholino injection PMID:26198637
- foxi1.L (forkhead box I1 L homeolog): morpholino injection PMID:17229765
- foxi1.S (forkhead box I1 S homeolog): morpholino injection PMID:17229765
- gpr4l.2.S (G protein-coupled receptor 4 like gene 2 S homeolog): morpholino injection PMID:26244992; mRNA injection PMID:26244992
- gpr4l.L (G protein-coupled receptor 4 like gene 1 L homeolog): morpholino injection PMID:26244992; mRNA injection PMID:26244992
- hira.L (histone cell cycle regulator L homeolog): morpholino injection PMID:22813747
- hira.S (histone cell cycle regulator S homeolog): morpholino injection PMID:22813747
- htra1.L (htra serine peptidase 1 L homeolog): mRNA injection PMID:38634469
- htra1.S (htra serine peptidase 1 S homeolog): mRNA injection PMID:38634469
- ints13.S (integrator complex subunit 13 S homeolog): morpholino injection PMID:36229431
- jmjd6.L (jumonji domain containing 6 L homeolog): morpholino injection PMID:26157142
- jmjd6.S (jumonji domain containing 6 S homeolog): morpholino injection PMID:26157142
- lbx1.L (ladybird homeobox 1 L homeolog): morpholino injection PMID:16339190
- lbx1.S (ladybird homeobox 1 S homeolog): morpholino injection PMID:16339190
- letm1.L (leucine zipper-EF-hand containing transmembrane protein 1 L homeolog): morpholino injection PMID:31031646
- lif.L (LIF, interleukin 6 family cytokine L homeolog): mRNA injection PMID:30578761
- lif.S (LIF, interleukin 6 family cytokine S homeolog): mRNA injection PMID:30578761
- mab21l3.S (mab-21-like 3 S homeolog): morpholino injection PMID:22609272
- nelfa.L (negative elongation factor complex member A L homeolog): morpholino injection PMID:31031646
- nf2.L (NF2, moesin-ezrin-radixin like (MERLIN) tumor suppressor L homeolog): morpholino injection PMID:26344136
- nf2.S (NF2, moesin-ezrin-radixin like (MERLIN) tumor suppressor S homeolog): morpholino injection PMID:26344136
- otx2.L (orthodenticle homeobox 2 L homeolog): morpholino injection PMID:16169711
- otx2.S (orthodenticle homeobox 2 S homeolog): morpholino injection PMID:16169711
- pkdcc.L (protein kinase domain containing, cytoplasmic, gene 1 L homeolog): mRNA injection PMID:27209239; morpholino injection PMID:27209239
- pkdcc.S (protein kinase domain containing, cytoplasmic, gene 1 S homeolog): mRNA injection PMID:27209239; morpholino injection PMID:27209239
- pou5f3.2.L (POU class 5 homeobox 3, gene 2 L homeolog): mRNA injection PMID:22957893
- pou5f3.2.S (POU class 5 homeobox 3, gene 2 S homeolog): mRNA injection PMID:22957893
- pqbp1.L (polyglutamine binding protein 1 L homeolog): morpholino injection PMID:25209246; mRNA injection PMID:25209246
- pqbp1.S (polyglutamine binding protein 1 S homeolog): morpholino injection PMID:25209246
- rdh10.L (retinol dehydrogenase 10 L homeolog): morpholino injection PMID:22291023
- rdh10.S (retinol dehydrogenase 10 S homeolog): morpholino injection PMID:22291023
- sdr16c5.L (short chain dehydrogenase/reductase family 16C member 5 L homeolog): morpholino injection PMID:22291023
- serpine2.L (serpin peptidase inhibitor, clade E (nexin, plasminogen activator inhibitor type 1), member 2 L homeolog): morpholino injection PMID:38634469
- serpine2.S (serpin peptidase inhibitor, clade E (nexin, plasminogen activator inhibitor type 1), member 2 S homeolog): morpholino injection PMID:38634469
- sf3b4.L (splicing factor 3b subunit 4 L homeolog): morpholino injection PMID:26874011
- sf3b4.S (splicing factor 3b subunit 4 S homeolog): morpholino injection PMID:26874011
- smad1.L (SMAD family member 1 L homeolog): morpholino injection PMID:26548531
- smad1.S (SMAD family member 1 S homeolog): morpholino injection PMID:26548531
- smchd1.L (structural maintenance of chromosomes flexible hinge domain containing 1 L homeolog): mRNA injection PMID:28067911
- smurf1.L (SMAD specific E3 ubiquitin protein ligase 1 L homeolog): morpholino injection PMID:22674516
- smurf1.S (SMAD specific E3 ubiquitin protein ligase 1 S homeolog): morpholino injection PMID:22674516
- smurf2.L (SMAD specific E3 ubiquitin protein ligase 2 L homeolog): morpholino injection PMID:22674516
- smurf2.S (SMAD specific E3 ubiquitin protein ligase 2 S homeolog): morpholino injection PMID:22674516
- ssbp2.L (single-stranded DNA binding protein 2 L homeolog): morpholino injection PMID:37794075
- ssbp2.S (single-stranded DNA binding protein 2 S homeolog): morpholino injection PMID:37794075
- szl.L (sizzled L homeolog): morpholino injection PMID:22863744; morpholino injection PMID:38968117
- szl.S (sizzled S homeolog): morpholino injection PMID:22863744; morpholino injection PMID:38968117
- tacc3.L (transforming acidic coiled-coil containing protein 3 L homeolog): morpholino injection PMID:31031646
- tbxt.L (T-box transcription factor Tr L homeolog): mRNA injection PMID:22813747
- tbxt.S (T-box transcription factor T S homeolog): mRNA injection PMID:22813747
- tcf7l1.L (transcription factor 7 like 1 L homeolog): morpholino injection PMID:21215263
- tcf7l1.S (transcription factor 7 like 1 S homeolog): morpholino injection PMID:21215263
- tmem79.L (transmembrane protein 79 L homeolog): morpholino injection PMID:32924931
- tmem79.S (transmembrane protein 79 S homeolog): morpholino injection PMID:32924931
- tp53rk.S (TP53 regulating kinase S homeolog): morpholino injection PMID:36116039
- wbp11.L (WW domain binding protein 11 L homeolog): morpholino injection PMID:25209246
- wbp11.S (WW domain binding protein 11 S homeolog): morpholino injection PMID:25209246
- wdr5.L (WD repeat domain 5 L homeolog): morpholino injection PMID:22813747
- wdr5.S (WD repeat domain 5 S homeolog): morpholino injection PMID:22813747
- wnt8a.L (Wnt family member 8A L homeolog): DNA injection PMID:38968117
- wnt8a.S (Wnt family member 8A S homeolog): DNA injection PMID:38968117
- xiap.L (X-linked inhibitor of apoptosis L homeolog): morpholino injection PMID:22304967
- zic3.L (Zic family member 3 L homeolog): morpholino injection PMID:22285814
- zic3.S (Zic family member 3 S homeolog): morpholino injection PMID:22285814
- znrf3.L (zinc and ring finger 3 L homeolog): morpholino injection PMID:33149137
- znrf3.S (zinc and ring finger 3 S homeolog): morpholino injection PMID:33149137

Phenotype: decreased size of the head
An abnormal reduction in the size of the head.
Identifier: XPO:0103342
Synonyms: abnormally small head
